microRNA set: T cell lineage commitment (GO:0002360)
Species: Rattus norvegicus
Database: miEAA, GO Annotations indirect mature

microRNAs (8):
- rno-miR-1-3p
- rno-miR-15b-5p
- rno-miR-16-5p
- rno-miR-181a-5p
- rno-miR-30a-5p
- rno-miR-30b-5p
- rno-miR-30c-5p
- rno-miR-34a-5p
